Relations of Homo sapiens MIR302A in curated interaction databases, through Pathway Commons

MIR302A interacts with AGO2 (BioGRID) [PMID 33748113].